NCI-H1092
Homo sapiens, Harmonizome dataset Klijn et al., Nat. Biotechnol., 2015 Cell Line Gene CNV Profiles

disease: carcinoma; classic small cell lung cancer (lung primary) (Cell Line Ontology, CLO_0007980)

Set type: cell line
Association: gene-cell line associations by copy number variation of gene across cell lines
Measurement: copy number variation by microarray

High copy number (1639):
ACOT7, HES2, KCNAB2, RPL22, ICMT-DT, RNF207, ICMT, HES3, LOC100130071, MIR4252, GPR153, ESPN, TAS1R1, TNFRSF25, ZBTB48, PLEKHG5, NOL9, KLHL21, CHD5, PHF13, THAP3, LOC100505887, DNAJC11, MYCL, NT5C1A,
TRIT1, HPCAL4, OXCT2, PPIE, BMP8B, MACO1, RHCE, SELENON, LDLRAP1, MAN1C1, COL9A2, RHD, PAFAH2, TMEM50A, SYF2, RSRP1, LOC646471, MTFR1L, AUNIP, PAQR7, STMN1, ZMPSTE24, TMCO2, PPT1, SLC30A2,
TRIM63, EXTL1, LOC100506801, RLF, TMEM117, RAP1GAP, MIR3917, ALPL, NBPF3, CAP1, C1orf94, RUNX3, PINK1, CDA, CAMK2N1, MUL1, MFSD2A, FAM43B, ERMARD, C6orf120, PHF10, LOC729088, DYNLT2, PRDM2, CSMD2,
MIR4425, WDR27, PRKN, DMTN, LOC389607, ERICH1, LINC00242, DACT2, HR, FHIP2B, PEBP4, NUDT18, PDLIM2, CDC34, GZMM, AK2, AZIN2, PDPN, MIR1302-11, WASH5P, LINC01002, OR4F17, FAM138F, BIN3, BIN3-IT1,
CCAR2, LGI3, DLL1, C8orf58, REEP4, CTDP1, EGR3, BSG, MIR4644, LINC00574, MIER2, LOC401442, ATP9B, FAM120B, TRIM62, CIMAP1D, PLPP2, LOC154449, SAXO4, SDHAF2, GFRA2, SPMAP2, SORBS3, LOC729603, TPGS1,
LOC286114, SLC22A1, FAM90A20, EPHX2, SHC2, VWCE, SMOC2, R3HCC1, NFATC1, PGA5, C2CD4C, UQCC3, UBXN1, DDB1, PGA3, PGA4, C11ORF48, CAHM, GANAB, INTS5, CSKMT, SNORA57, PDE10A, SFTPC, MADCAM1,
DOK2, ZNF236, RPS6KA2, DOCK5, RHOBTB2, LINC00965, FAM90A3, FAM90A15, FAM90A5, FAM90A13, TMEM138, CPSF7, TMEM216, NPM2, CYB561A3, TKFC, CD5, MIR1913, XPO7, DEFB109B, USP17L1, USP17L4, FAM66B, ZNF705G, LRRC10B,
MIR4488, FGF17, VPS37C, GRIK3, IGF2R, CFAP107, LOXL2, LOC100507156, CHMP7, CEP43, MIR3939, RNASET2, PRAMEF11, PRAMEF1, NUGGC, B3GAT3, ROM1, MTA2, EML3, LOC100505727, LRRC3, KCNG2, LZTS1, TUT1, TEKT2,
AFDN, LRRC3-DT, USP17L3, USP17L8, FAM90A12, FAM66E, MIR548I3, ZNF705B, FAM90A10, FAM90A14, FAM90A9, DEFB4B, DEFB4A, DEFB107B, DEFB107A, SPAG11B, SPAG11A, DEFB105A, DEFB105B, FAM90A8, FAM90A18, DEFB106A, DEFB106B, DEFB103B, DEFB103A,
DEFB104B, DEFB104A, FAM90A7, PRR23D2, PRR23D1, FAM90A19, CHRNA2, ADPRS, KCTD9, CDCA2, FAM86B3P, PRAMEF12, KBTBD11, SLC15A3, THBS2, TNFRSF10B, LOC286083, TMEM109, QKI, LOC100131655, SALL3, CBLN2, PTK2B, OR4N2, TNFRSF10A,
TNFRSF10A-DT, PRAMEF7, PRAMEF10, PRAMEF22, PRAMEF6, PRAMEF4, GNRH1, LOC649330, HNRNPCL1, AHNAK, PRAMEF2, NCDN, TFAP2E, KIAA0319L, EEF1G, MCPH1, MYOM2, TNFRSF10D, TSPEAR-AS2, LOC645321, ZMYM4, DDOST, TMEM132A, PACRG-AS1, CCR6,
COL8A2, LZTS1-AS1, OR4Q3, PHC2, MIR3605, SLC22A2, NEFL, LSM10, OR4M1, CSGALNACT1, MPC1, NEFM, XKR6, MS4A15, PSMB1, ZNF407, PDCD2, TBP, LOC100505853, FERMT3, TRPT1, NUDT22, VEGFB, DNAJC4, FKBP2,
RPS6KA2-IT1, PLCB3, LOC400661, C6orf118, MAP3K4, MS4A10, PPP1R14B, RPLP0P2, PRPF19, LINC00473, MAP7D1, TRAPPC3, ANGPT2, HNRNPUL2-BSCL2, BSCL2, LRRN4CL, TRPM2, CSMD2-AS1, HMGB4, C8orf74, FBXO15, SLC66A2, AIRN, AFDN-DT, LOC339298,
NKX2-6, DPYSL2, GNG3, SYT7, PARD6G, TIMM21, LRRC38, LINC00602, TMEM223, TMEM179B, NXF1, STIP1, HNRNPUL2, HGC6.3, TCN1, SDIM1, SLC18A1, MRPL16, STX3, OR10V2P, TTC9C, PRAMEF26, CBLIF, SMIM21, SLC22A3,
PARD6G-AS1, ATP6V1B2, ENTPD4, IGFBPL1, DKFZp451B082, PACRG, BAD, ZNF362, MIR4286, MBP, TNFRSF10C, MAS1, ZP1, CDH7, CD6, FAM87A, TAF6L, CCDC88B, OOSP2, OSCP1, PTGR3, TRMT112, KCNK4, CATSPERZ, PRDX5,
ESRRA, GPR137, AGPAT4-IT1, TSHZ1, MIR598, ZNF516, LOC254896, LOC286059, CLDN14, ADAM7, ADNP2, LOC100287015, LOC100131395, GJB4, PPP3CC, GJB5, NKX3-1, LITATS1, ZC3H12A, LOC400736, PRAMEF19, PRAMEF16, PRAMEF17, PRAMEF14, PRAMEF15,
LOC391003, PRAMEF5, PRAMEF8, PRAMEF9, PRAMEF20, TCP10L2, AGPAT4, LOC100289495, THRAP3, GPR31, ELP3, MS4A8, DEFA5, CHAF1B, FLJ44313, MS4A18, TBXT, PNLDC1, LPAL2, ALDH1B1, EBF2, ZBTB3, POLR2G, LOC100506422, MRPL18,
MSRA, RRP1B, TCP1, ACAT2, SNORA20, LOC100129518, SNORA29, PNMA2, DEFA4, WTAP, TXNL4A, HSBP1L1, PSMB2, LOC441179, LINC01558, SLC39A14, STK40, MIR552, DEFA1B, DEFA3, DEFA1, DEFT1P2, DEFT1P, SLC25A37, STX5,
LOC100507530, RBFADN, XKR5, STC1, KIF25-AS1, ADAMDEC1, CCDC86, EVA1B, MNMIP1, ZSCAN20, PTGDR2, PRAMEF25, AGPAT5, MTMR7, MOB3B, ADAM28, MIR4659A, MIR4659B, LOC157273, PNOC, RPS6KA4, DEFA10P, LOC283194, LINC00301, GJB3,
EPHA10, GJA4, ZNF395, CFAP410, MRPS15, CSF3R, INTS9, MPEG1, DTX4, SFPQ, SOX7, RSPO1, GNL2, DNALI1, RBFA, CDC42BPG, LINC00208, TRIM35, BLK, RAB3IL1, C1orf216, CLSPN, FADS3, LPL, LINC01239,
STMN4, CDCA8, OR10V1, AIRIM, OSBP, PATL1, DLGAP3, PDXK, SH2D4A, MIR1322, AGPAT3, AGO1, PINX1, C18orf63, MIR3162, OR4D9, CDH19, UNC93A, SFT2D1, DEFB136, PRR18, PLAA, TSPEAR, DMRTA1, PLG,
MIR124-1, MIR124-1HG, LRRC19, MACROD1, TRAPPC10, NAT1, RP1L1, IFT74, HSF2BP, LOC100287413, MS4A3, DEFB134, DEFB135, MS4A4A, GLYATL1, SNIP1, FAM111B, FAM111A, NETO1, ZMYM1, PRSS55, HNRNPCL2, ADRA1A, LINC00908, TNKS,
EHD1, GS1-24F4.2, EXTL3, MIR548H4, TRMT9B, FDFT1, KIF25, AGO4, RRP1, CSTB, MORC3, NEIL2, CYB5A, DAGLA, LPA, DSCAM, TEK, PSD3, TUSC1, MARK2, LOC653160, TMEM35B, CD226, SCGB1A1, RCOR2,
RTTN, LINC02905, FAM66A, MS4A4E, MS4A6A, LOC729658, SHB, PPP1R3B, ZFP91-CNTF, ZFP91, MS4A12, SART1, FLRT1, LPXN, MS4A13, SLC25A51, BNIP3L, PDGFRL, FBXO16, POFUT2, LOC649352, LOC100505776, KRTAP10-1, DEFA6, TSGA10IP,
DLC1, NAT2, CTSB, ZMYM6, OR4F21, MEAF6, MIR5581, SERPINB10, OR10Q1, RPL23AP53, MIR597, MIR548AV, LOC100505797, GATA4, ZNF596, DIPK1C, FADS2, DEFB1, CAAP1, SMIM12, LINC00305, OR10W1, TUSC3, PWP2, LOC284837,
PPP2R2A, DSCR8, LOC100506990, FAM86B2, DEFB109A, FAM90A25P, TMEM53, ABCG1, OR4D11, OR4D10, RNU6-45P, COX8A, NAA40, OTUB1, NSAP11, RNU2-1, WDR74, RNU2-2, CIDEB, LTB4R2, LTB4R, TTLL2, KRTAP10-9, NOP9, LOC100128993,
ASRGL1, KRTAP10-10, SERPINB2, MYRF, EQTN, DHRS1, CNDP2, SCGB1D4, CBR3-AS1, SLC7A2, DEFB130A, TMEM258, FEN1, FADS1, MIR611, MIR1908, MTUS1, SIM2, LINC00313, EIF1AD, PRAG1, TRMT10B, DCAF10, MS4A1, GALR1,
KRTAP10-3, LARGE2, MS4A2, OR9I1, OR6Q1, DOP1B, MIR4660, KRTAP10-2, C11orf68, DRAP1, EXOSC3, OR5M8, OR5M9, OR5M3, OR5M11, GATD3, HACD4, MS4A6E, OR1S1, OR1S2, OR9Q2, OR9Q1, SLC37A1, HMSD, SERPINB8,
CBR3, ESCO1, SNRPD1, ERI1, FAM220BP, IFNB1, GLYATL2, LOC729995, DSCAM-AS1, TCP10L3, ABHD3, PEX16, GLYAT, ZDHHC2, IFNW1, MTAP, RUNX1, REXO6P, LEPROTL1, SARAF, OR4D6, MBOAT4, MIR320C1, OR8U3, ADCY4,
FREY1, FAM167A, LOC729950, MIR3148, PIK3C3, AGO3, LOC642852, LOC100130458, KRTAP10-8, LOC100653200, SNHG1, SNORD30, SNORD31, SNORD22, SNORD25, SNORD27, SNORD26, SNORD29, SNORD28, SLC3A2, SLC22A6, DSCR4, SS18, GSR, OR5B2,
LOC100133267, ZNF705D, FAM95C, HMBOX1, UBXN8, OR5B21, MIR548V, SSRP1, SCGB1D1, RABGGTA, SPINDOC, LGALS12, KRTAP10-4, RBPMS, PLAAT4, SH3GL2, ATG2A, KIF13B, OR5B17, MS4A5, MIR1237, DCTN6, SLX9, TGM1, CNOT12,
KRTAP10-5, LINC02209, KRTAP10-7, OR5B12, KRTAP10-6, MIR4760, LINC00907, FAM86B1, FAM90A2P, FAM85A, DOK6, OR5M1, LINC00160, OR5M10, MS4A7, MS4A14, LOC100133286, BEST1, GTF2E2, MYRF-AS1, CBS, LOC729732, FRMD1, ARMH1, FAM201A,
ANKRD18A, CNTF, RBPMS-AS1, FZD3, CNOT7, VPS37A, CST6, BANF1, CATSPER1, MIB1, MIR1-2, MIR133A1, LINC01426, ZNF407-AS1, DSEL, LOC401286, SCGB2A1, TEX15, RTN3, LINC01547, KCNE1, DUSP4, PSMA8, APLNR, LOC100129473,
CHRM1, SMIM18, FBXO10, HDHD2, SCGB1D2, SCGB2A2, SLC22A8, ELOA3BP, ELOA2, KATNAL2, ELOA3DP, ELOA3P, IER3IP1, OR5AR1, LINC01242, OR5AP2, MIR192, MIR194-2, TMEM215, CNDP1, OR5B3, PIAS2, MIR4288, INCENP, GPHA2,
PPP2R5B, CCDC178, FAM66D, OR5A2, OR5AN1, CHMP5, BAG1, RIPK3, USP17L2, USP17L7, LOC392196, ZFTA, PLAAT3, OR8K3, INTS10, MFHAS1, OR8K1, REC8, FTH1, MX2, FBXO25, P2RX3, NEDD8, NEDD8-MDP1, MIR5583-2,
MIR5583-1, LOC399900, MIR924, PHF21A, TOMM5, MIR4320, CHMP4A, TM9SF1, IPO4, TSSK4, MDP1, GMPR2, TINF2, SLC19A1, OR8J1, OR8U9, OR8U8, OR8U1, PLAAT2, SNX15, ARL2-SNX15, SAC3D1, NFX1, DSCR10, POLR1E,
PPP2CB, NAALADL1, GATA6-AS1, GATA6, RIGI, CSMD1, C9orf72, UMODL1, MIR4318, UMODL1-AS1, FRMPD1, OR8H1, RTN4RL2, IFNK, LINC01630, ADARB1, SLC22A25, ADARB2-AS1, ONECUT2, SKOR2, PFKL, SLC22A10, LRRC55, PLAAT5, SPINK4,
OR5A1, CBR1, MIR4473, SLC22A24, SMIM11, DSCAM-IT1, MIR802, SOCS6, COL18A1-AS1, ACO1, PAX5, PDE9A, OR9G1, OR9G9, OR5AK4P, ZNF295-AS1, LOC100506403, SMAD2, SUMO3, DGKZ, MIR4688, MDK, LOC100507521, UBE2G2, RUNX1-IT1,
CHRM4, APTX, FAM3B, NEDD4L, LINC00319, ST8SIA3, ATL3, LONRF1, DNAJA1, SLC43A3, KCNJ15, PRG3, WRN, PCBP3, TCF4, BACE2, ZBTB5, LINC00315, ZCCHC7, SYT4, RSPH1, CLIC6, MYO5B, GRHPR, FOCAD,
MAJIN, CXXC1, SMU1, MBD1, GAL3ST3, PURG, MIR3926-2, MIR3926-1, MLLT3, ARL2, BATF2, U2AF1, SLC24A2, KIAA1328, OR5T3, OR5T2, DNMT3L, SLC2A1, CLN8, LOC388820, CDH2, CDCA5, VPS51, TM7SF2, ZNHIT2,
FAU, CDH20, RPS6, SETBP1, MEP1B, ZFPL1, MRPL49, CATSPERH, CBLN3, CREB3L1, TRAPPC8, KHNYN, OR5T1, ZBTB7C-AS2, MIR5011, WDR4, OR5AK2, MICU3, NFATC4, RCAN1, LINC00316, SETD4, SDR39U1, ITGB2-AS1, LAGE3P1,
LOC100130938, PHLPP1, ACER2, LOC340357, LINC00589, PRG2, OR5D14, MIR491, ST8SIA5, MIR4476, ICOSLG, AQP7, NOL6, MAP1LC3BP1, LOC100505474, TAF1L, SSR4P1, TAF4B, MIR4319, FECH, OR5D18, OR5L1, OR5L2, OR5D16, SERPINB7,
ERMAP, FGF20, CFAP53, P3H1, KRTAP12-1, CELF4, MX1, SCARNA17, ACAA2, DYRK1A, MAPK4, LOC100129027, NYNRIN, OR5J2, OR8K5, KRTAP10-11, KRTAP12-4, CLDN23, MIR4474, CNTLN, SNORD58A, SNORD58B, MIR3591, MIR122, OR8J3,
OR8H3, KRTAP12-3, KRTAP12-2, ALPK2, TFF3, COL18A1, ME2, SMAD4, ELAC1, MRO, PRDM15, NDUFB6, RNF152, TOPORS, TZMP1, PLAC4, CCBE1, LIPG, MIR4540, ZCCHC2, SLC22A20P, TDRP, SERPINB11, ZBTB21, B3GAT1,
ARK2N, CRYAA, LOC100288336, LINC00163, ATP5F1A, B4GALT1, SKA1, GAREM1, SLC22A9, TRIM51, LOC100507561, MIR3160-1, MIR3160-2, GLB1L2, AIRE, KRTAP10-12, MOCOS, MEX3C, FHOD3, SYVN1, ZNF532, SAXO1, CABLES1, LOC648570, PTTG1IP,
MIR924HG, ZNF691, SVBP, LOC100129924, C1orf50, CTSW, FOSL1, C2CD2, AQP3, OR8S1, LYLDT1, MC4R, ERG, RNU5D-1, RNU5F-1, HRH4, ATP8B1, OACYLP, C8orf48, MIR4527, SERPINB3, SERPINB4, TTR, LOC100505549, ASXL3,
SLC14A2, RPL17, ADAMTSL1, PICSAR, OR5I1, NARS1, SNORD58C, MIR1539, OR5W2, TPGS2, OR5AS1, OR5F1, OR7E5P, OR10AG1, OR8I2, OR8H2, POLA2, DENND4C, UROD, HECTD3, RPL17-C18orf32, MIR4743, DSC1, MYORG, IMPACT,
SERPINB13, UBAP1, CAPN1, UBASH3A, RRAGA, SPMIP6, KIF24, CTIF, SIK1, HIVEP3, SCARNA8, EBLN3P, PLIN2, HAUS6, VPS11, NOL4, C18orf32, HAUS1, CLDN19, LOXHD1, YBX1, RPRD1A, NUDT2, MIR3197, TNFRSF11A,
MIR4529, LINC00322, SERPINB12, SLC35D4, ANP32D, C2CD2L, HINFP, OR9G4, DPAGT1, DSC2, C18ORF21, RNF138, CPLX4, LOC100506787, FIBP, OSBPL1A, BNC2, LMAN1, ARK2C, DSC3, MIR4697, H2AX, CCDC85B, SNORD46, SNORD55,
SNORD38A, KIF2C, SNORD38B, RPS8, CCDC171, LOC728975, SPDYC, MIR320C2, ELP2, IGSF9B, BEST4, EIF2B3, DTNA, LOC100127909, HYOU1, PKNOX1, PIGN, DMRT1, HMBS, BCL2, MALT1, SIGLEC15, EPG5, DMRT3, ZSWIM5,
RNF125, LINC00323, RAX, MIR4475, STXBP6, SLC14A1, LINC01415, ZBTB7C, OR10AD1, FLJ41733, GRP, LOC100506331, SMAD7, PSTPIP2, MIR5692B, H1-7, ZNF641, MIR3152, RIOK3, ABCG4, PSIP1, PMAIP1, TFF2, PLK3, CMA1,
RNU6-14P, MIR3929, DYNLT4, PTCH2, RMC1, NDUFV3, TFF1, MUS81, EFEMP2, NPC1, CFL1, BTBD19, RELCH, YBEY, KDSR, LSS, TMPRSS3, MIR3975, SLC39A6, SPATC1L, SERPINB5, GALNT1, LOC100505923, KCNJ6, UBAP2,
SNORD121A, RAP1BP1, TIGD3, MCM3AP, DPF2, B3GALT5-AS1, SLC37A4, MIR302F, AQP4, MGC24103, KCTD1, PPIH, LOC400654, NLRX1, GZMB, BOD1L2, CTSG, SPTB, GZMH, MIR187, DYM, MUCL1, KLHL27, GET1, NCAPD3,
KANK1, SMUG1, CDC42EP2, FAM219A, MCM3AP-AS1, WBP11P1, HOXC9, MIR196A2, HOXC10, VPS4B, HOXC8, LINC02381, ITGB2, RIPK4, UBE2R2, TMEM69, MIR615, HOXC5, HOXC6, PCAT18, HOXC11, VPS26B, DYNAP, LINC00114, HDAC7,
CTAGE1, GPBP1L1, KLHL14, SEC11C, HOXC4, NASP, SENP1, JAM3, CCDC17, MAPRE2, MIR3656, TRAPPC4, RPS25, SF3B2, TTC39C, TTC39B, FOXRED1, DMRT2, HNRNPA1, CBX5, MIR3198-2, FREM1, GLYCAM1, NFE2, TMPRSS2,
ETS2, LACRT, DCD, TOE1, MUTYH, NHERF4, HPDL, CABYR, ANKRD18B, ANKRD29, BRWD1, HOTAIR, ZNF397, HOXC12, PTENP1, LINC00900, HOXC13, DSG2, SLC48A1, FLJ12825, CENATAC, DNAI1, PPP1R1A, HOXC13-AS, SCYL1,
CCDC184, THYN1, LOC100240735, LOC100240734, PSMG1, CCDC30, CNTFR, MBD2, FTCD, TESK2, DSG1, RPS15AP10, PACS1, ENHO, LINC01144, INO80C, TIRAP, PCP4, HMGN1, ZSCAN30, PFKM, ASB8, RPUSD4, SNAPC3, ZNF271P,
ZNF24, ZNF396, FRMD8, AKR1A1, MMACHC, PRDX1, CCDC163, MELK, SNORA37, PDE1B, DCAF12, LOC100506290, PIGO, PRSS3, FANCG, STOML2, CNTNAP3, RBM22P1, LCA5L, SNORD13, BRWD1-AS1, LOC100652972, LOC389705, RAPGEF3, VCP,
SRPRA, LOC646778, B4GALT6, BMP1, MIR148B, TTI2, DCTN3, RPP25L, CNTFR-AS1, ARID3C, MAK16, SIGMAR1, LOC730098, GALT, CCL27, IL11RA, MALAT1, ACAD8, EDN2, RNF122, SLC25A45, DUSP26, ARHGEF10, RELA, ENDOU,
FOXO6, SH3BGR, AQP4-AS1, DSG3, GLB1L3, B3GALT5, SLC25A52, ZMYND12, LTBP3, PPCS, ZNRD2-DT, DCPS, ATOSB, SCMH1, NCKAP1L, RFX3, PLEKHG3, SUGT1P1, SIPA1, MIR4489, MIR4690, PCNX3, PABPC4, SIRAL1, COL6A2,
CD248, ANXA2P2, POLI, RPL23AP64, LOC100130507, LOC100652770, NEAT1, DSG4, SMARCA2, PKNOX2, ZNRD2, FAM89B, C18orf54, CCL19, COL2A1, RBBP8, ITGA5, COPZ1, COL6A1, EXOC5, SPATA31G1, LOC400867, SNORA55, IGSF5, GSEC,
SUPT16H, SNORD8, SNORD9, CHD8, AP5M1, MIR4741, EHBP1L1, RIMKLA, CHURC1, SLC7A7, SNX32, DOCK8, MAP3K11, HEYL, PRMT2, POFUT3, MIR612, MRPL52, SPATA31F1, STARD6, RAB27B, DRC12, SPATA31F2P, VLDLR, CER1,
KCNK7, SPATA19, LAMA3, MIR4744, RIN1, GPR84, UNC5D, DCC, GTSF1, ZDHHC21, OTX2, VDR, TMEM106C, ANKK1, DAD1, AMIGO2, FOXJ3, GPX2, GUCA2A, GUCA2B, TMEM253, LINC00111, ZNF219, LOC100128239, KLC2,
RPGRIP1, PTPRD, B3GAT1-DT, MCAM, PUM3, CCL21, LINC00641, RAB1B, KCNV2, ABHD4, MSMP, RGP1, ZNF385A, PHF24, DNAJB5, RAB2B, S100B, PRICKLE1, DSERG1, CNIH2, NTM-AS1, AP5B1, PARP2, OTX2-AS1, MIR4301,
SLFNL1-AS1, KAT5, RNASEH2C, CTPS1, SLFNL1, TWF1, LINC00479, LINC00112, DRD2, RAB15, PLEKHA8P1, PRKD1, RNF26, NAA30, HNRNPC, PCED1B, ARHGEF40, TPD52L3, PCED1B-AS1, OXA1L, GBA2, GRIK4, BRMS1, NPR2, SPAG8,
HINT2, FAM221B, YIF1A, IRAK4, VLDLR-AS1, RNY5, TMEM8B, KLHL1, PCSK7, CREB3, TLN1, LINC00583, FOXR1, CBL
